Sox2 (SRY (sex determining region Y)-box 2)
Mus musculus, ChIP-Atlas target genes

Method: ChIP-seq peaks within 1 kb of the transcription start site, averaged over public experiments; at most 1,000 genes are listed

Genes ranked by mean peak score (1000):
Mtf2, Mobp, Nrarp, Rif1, Slc39a14, Cnpy1, Dido1, Gid8, Pipox, Akap19, Upp1, Myo10, Slc25a1, Rbm14, Gm21992, Rpe, Zyg11a, Dhx32, Phc1, Snx10, Acp6, Ptma, Abcg2, 1700008O03Rik, Lpar1,
Trp53bp1, Gadd45g, Zscan10, Vegfc, Stk38, Hmgb1, Fzd2, Gm14393, Slc7a3, Srrm4, Armcx1, Ebi3, Abcg1, Rnf182, Mapk4, Etv1, Shroom3, Slco5a1, Lrrtm3, Vangl2, Tjp2, Cep112, Eif4e1b, Ap2m1, Ptprz1,
Bmpr1b, Ubr5, Otx2, Gm3173, Fbxo15, Stmn1, Caprin1, Zfpl1, Cdca5, Rerg, Gjc1, Trmt44, Top3a, Smcr8, Syncrip, Vmn2r12, Srsf7, Tfe3, Ccdc150, Jag1, Matcap1, Laptm4a, Thbs2, Magi1, Ccdc194,
Rfx4, Etfrf1, Dnai7, Alg8, Spp1, Msh6, Adap1, Kdm3a, Il17rd, Terf1, Mme, Clcn4, Asmt, Ist1, Etv6, Cd38, Spred1, Prrt3, Tmem220, Set, Mib2, Oasl1, Acot1, Fam169a, Sspn,
Zfp553, Hdac9, Zscan2, Mad1l1, H2bc22, H2ac22, Zcrb1, Pphln1, Urgcp, Dynll1, Spry4, Erdr1x, Tnrc18, Notch1, Cenpv, G2e3, Rara, Trim28, Cst3, Zfp819, Dennd2c, Sulf1, Slc25a53, Rbm25, Macroh2a2,
Fbxo27, Porcn, Sms, Fubp3, Klf7, Lrrn4, Plcxd1, Snx13, Slc27a2, Cpsf4l, Itga9, Ankrd6, Shf, Plppr2, Smim43, Ubl5, Fbxl12, Slc1a5, Asb8, Mroh6, Otud7b, Ccdc116, Cyth2, Zfp668, Acot9,
Gsta4, Fgd4, Nf2, Gstm7, Crip2, Arhgap42, Rbpj, Dars2, Mcmdc2, Lin28a, Mrps10, Pde12, G3bp2, Gm2237, Entrep2, Insyn2b, Arih1, Lefty1, Utp3, Rhpn2, Gm3752, Tmcc1, Foxh1, Tubb5, Pla2g4e,
Prmt8, Lpp, Ireb2, H2bc6, Arhgap28, Mbd3, Otud1, Pou5f1, Nacc2, C2cd5, Wdr82, Cabyr, Pou2f1, Pde7a, Stap2, Mpnd, Zfp182, Zfp568, Fbxl19, Atg10, H4f16, Lrpap1, Itgb8, Epc1, Tspan9,
Gpr19, Sinhcaf, Gjb3, Actl6b, Nanog, Fkbp7, Plin3, Neurl4, 2810408A11Rik, Cnot10, Nr5a2, Ash2l, Khdrbs1, Paip2b, Nbr1, Brca1, Per2, Dnajb4, Fzd10, Fubp1, Mllt6, Ccar1, Pelp1, Tubb2b, Gm3739,
Agfg2, H4c11, Fundc1, Filip1, Slc15a1, Fdft1, Tmed4, Lpar6, Tbc1d31, Hip1, Mex3a, Itgb1, Xrcc5, H3c14, Ccng2, Pcyox1l, Cdk5r1, Rsbn1, Pdia4, Ywhag, Osbpl9, Bach1, Arid2, Ylpm1, H3c15,
Zbtb8os, Rbbp4, Rps7, Cdh10, Scoc, Pik3r3, Hoxb1, Dnah8, Fblim1, Baz1b, Clk1, Slc35f2, Oaz2, Cdh6, Tax1bp3, Emc6, Pccb, Serinc5, Llgl1, Pnrc1, Defb1, Cfl1, Uqcc6, Hmgxb4, Hectd4,
Celsr3, Hexim2, Hmces, Dync1i2, N4bp2, Cald1, Sfi1, Hspbp1, Zmat5, Cryzl2, Cerkl, Krtap12-24, Adrm1, Zfp998, Pkia, L3mbtl2, Ccdc60, Il33, Vgf, Zfp428, Nherf1, Ldb1, Foxred2, Nup35, Zfp810,
Kcnn2, Ssrp1, Afap1, Rps23rg1, Liph, Ogt, Zfhx2, Sdccag8, Cep170, Wnt5b, Mex3d, Slc4a11, Zfp775, Gvin3, Ndc1, Slc68a2, Cdr2, Csrnp2, Plscr3, Tex14, Coq10a, Gna12, Trim36, Zfyve1, Rangap1,
Ovca2, Emsy, Plekhf2, Slc43a1, Etv4, Oas1g, Hsd17b7, Kif18a, Hlf, Uqcr10, Knl1, Bloc1s3, Trappc6a, Rab11b, Sh2d4b, Ccnd3, Smarcal1, Alyref2, Hbp1, Golph3l, Smug1, Kmt5c, Gtf3c6, Gadd45b, Zfp646,
Ubb, Edn1, Ube2n, Cox6b1, Ppme1, C2cd3, Celsr1, Cd109, Zcchc8, Vit, Poldip3, Palb2, Dctn5, Cct2, Slc16a13, Usp48, Kdsr, Zfp9, Dmtn, Marcks, Celf3, Speg, Nufip2, Trmt2a, Ranbp1,
Msantd4, Chd9, Midn, Ncapd2, Mrpl51, Fam168a, Brinp2, Tia1, Prickle1, Klhl5, Gcnt2, Gtpbp6, Zbtb40, Slx1b, Sp5, Usp2, Rabgef1, Sapcd2, Ppp1r18, Psmd8, Map2k6, Dhx8, Igdcc3, Mob3b, Polr3e,
Crebzf, Fah, Ip6k2, Cirbp, Dppa5a, Hdgf, Myh14, Zfp68, Bet1, Gm33933, Hes6, Ank2, Cast, Nid2, Stat4, Dpys, Itga1, Zdhhc5, Asf1a, Mylpf, Dynlt1b, Tm7sf3, Evl, Stat3, Fam227a,
Cby1, Fam107a, Pim1, Gipc1, Dppa2, Tmem132a, Ska2, Prr11, Pepf, Gins1, Sfpq, Syngr1, Rnf125, Ppp1r7, Pask, Arhgap11a, Tlnrd1, Rbbp5, Usp5, Rdm1, Adnp, Neurl2, Ctsa, Ilf3, Cep120,
Grcc10, Klhl24, Spag9, Ly96, Pdik1l, Cdkl4, Spast, Pcx, Vrtn, Tedc1, Arhgap12, Tpk1, Chordc1, Abl1, Zfp148, Gsx1, Itgb6, Lrrc34, Slc12a2, Txndc12, Btf3l4, Wnt8a, Klhl34, Cd300lg, Tcf4,
Tomm7, Slc9a9, Polb, Med12, St7, Zfp532, H3f3b, Dpp3, Banp, Pla2g1b, Tuba1a, Mcoln1, Hnrnpab, Lrriq4, Tes, Ctxn1, Ing4, Ephb3, Rab4a, Mdk, Zfp710, Wipi2, Insm1, Noct, Shc3,
Ppm1b, Rraga, Mtss1, Runx1t1, Rbbp6, Acot7, Siral2, Chchd2, Foxo6, Msi1, Rnf44, Ing1, Zfp397, Adar, Prr18, Sema4c, Sash1, Mkrn1, Or8g19, Cdca3, Tpd52, H2az2, Phf14, Megf9, Rtn4,
Kmt2a, Ifitm7, Bmerb1, Atp5mc3, Prodh2, Ilf2, Rrm1, Tpx2, Lysmd3, Cdkn2aip, Mrpl30, Mitd1, Vps28, Zc3h6, Mesd, Prcp, Mcts1, Kif20b, T2, Hjurp, A730008H23Rik, Ptp4a1, N4bp2l2, Slc12a9, Nt5c3,
Rgs16, Gadd45a, Frat1, Cox20, Rnasel, Prcc, Mmp11, Chchd10, Zfp90, Ttk, Zp3, Cnpy2, Cdsn, Ripply1, Nucks1, Srsf11, Cltc, Nr1d1, Zfp658, Slc25a27, Cyp39a1, Zfp869, Tesk2, H2ac18, 1700102P08Rik,
Mcm3, Hsd17b12, Wsb1, H3c6, Ly6e, Dmxl1, Eapp, Zmynd8, Morc2b, Hivep3, Proser1, Nhlrc3, Mrps18c, Helq, Hesx1, Clasp1, Spns1, Dmkn, Adgrg5, Mtmr12, 4930503B20Rik, Tut7, Gnpnat1, Stk35, Cenpu,
Mboat2, Cldn34c1, Eif2b5, Znrf1, Smad4, Drc8, Narf, Vamp1, Asic5, Spata31e2, Lima1, Dmrta2, Ifnar1, Ier5l, Zfp868, Tmeff1, Zbtb2, Btg1, Ints12, Gstcd, Tmem154, Sacs, Sfxn3, Cyb5r1, Dpy19l4,
Clec12a, Smarca2, Scn1a, Cyb5rl, Dact3, Rpf2, Ttc41, Rps29, Ptgfrn, Nr6a1, Zfp160, Msln, Ccni, 2010109A12Rik, Socs2, Tomm40l, Birc6, Kcnj8, Kcmf1, Smarce1, Clcc1, Mrpl37, Kmt2b, H2ac19, Rnaseh2b,
Gas1, Stox2, Mob4, Shc1, Hnrnpl, Sugct, Mdfi, Gmcl1, Tmem39a, Nhsl1, Gm3488, Skor1, Hmgn1, Dusp6, Klhdc10, Apoa2, Wbp1, Lrrn2, Zfp93, Wdfy2, Cmklr2, Mplkip, Zfp972, Os9, Egr3,
Gm3005, Fasn, Usp1, Xrn2, Islr2, Tagln3, Vmn1r77, Fbxw10, Slc66a2, Clpb, Mtfr1, Vdac1, Ddias, Gatb, Pdss1, Ncs1, Brms1, Rps6ka5, Rnf38, Bsdc1, Tomm40, Adam5, Chd7, Cbx1, Cks1b,
Magt1, Slc39a10, Parp16, Snn, Wdr11, Susd6, Efna4, Gbp4, Triml2, Myt1, Cxadr, Cldn4, Dram2, Cept1, Smarcb1, Rbl2, Trp53inp2, Edrf1, Nfyc, Slc6a16, Bod1, Zfp882, Cd2bp2, Tmem44, Ccdc34,
Chtf18, Thnsl1, Enkur, Lsm2, Pot1b, Cntnap2, Rpusd1, Vash2, Ccdc171, Hnrnpf, Tjp3, Spmap1, Nudt1, Mettl16, Zfand3, Ccl7, Dnpep, Adgra2, Rfx1, Kcnt2, Ciao3, Yif1a, Cbx2, Mtus1, Chmp7,
Thra, Ift46, Akap11, Atat1, Ccdc28a, Ang2, Atp5mf, Zscan18, Anp32e, Dusp18, 4921536K21Rik, Gid4, Tnfrsf21, Pdlim5, Rrbp1, Mad2l1, Thoc1, Fignl1, Zfp128, Reep4, Rnf4, Nsun6, Taf15, Ip6k1, Ncaph,
Gdpd1, Gtpbp10, Tmem143, Syngr4, Rnf10, Zfp873, Hes3, Ptk7, Dapk3, H3c7, Fxr2, Pdpk1, Tcim, Cox7a2, Stt3b, Mtmr9, H2ax, Nup93, Rarres1, Ltbp1, Ccnt2, Rtkn, Rps9, BC004004, Tpt1,
Oard1, Nfya, Rnf5, Rcor1, Ptov1, Cd59b, Clec4a4, Skap2, Map2k2, Ube3d, Adamtsl1, Mbtps2, Rab5a, Mtus2, Spc25, Proser3, Hspb6, Fbxo48, Slc25a45, Rpl3, Ywhaq, Nfatc2ip, Zfp560, Gins3, Tc2n,
Pik3ca, Ttc3, Pigp, Depdc1a, Stmn2, Hsp90b1, Calm3, Suco, Fbxo36, Sbk1, Gm45871, Nsmaf, H2bc9, Or8u8, Saxo6, Polq, Cpeb3, Prmt6, Kbtbd6, Mprip, Prrc2a, Dgcr8, Ivd, Chaf1b, Cbx5,
Ube3c, Hoxc8, Cox8a, Cadps, Dynlt2a2, Dynlt2a3, Rps19, Prkcq, Eif4h, Creb3l4, Rab30, Shroom2, Cped1, H4c1, Zfp157, Mtrex, Dhx29, Kifc3, Ttc39c, Hspb1, Sertad2, Gm13285, Dennd6a, Haspin, Tm7sf2,
Nrde2, Hsdl2, Arih2, Cox7c, Rtf2, Frat2, Zfp62, Gm1070, Pin4, Zfp33b, Lpar2, S100a10, Tcerg1, Etaa1, Tial1, Mgat4f, Pierce1, Zfp960, Fut10, Ydjc, Lnpep, Fancg, Dclk1, Sumo2, Myrf,
Arhgef19, Pigg, Nudcd1, Eny2, Fbxo31, Mars1, Cttnbp2nl, Znhit3, Stag3, Gpc2, Nedd9, Tatdn3, Nsl1, Snx12, Adam19, Oga, Nedd4l, Ctnna3, Vgll3, Ercc2, 2410137M14Rik, Zfp87, Zmpste24, Cdx1, Fam162a,
Mix23, Bcl2l11, AB010352, Plxnb2, Cbx3, Tbce, Ftsj1, Kmt2c, Cdk12, Atxn7l2, Piezo1, Calm5, Dpysl3, Fam107b, Rab34, Sphk2, Psmd3, Nupr2, Lin9, Tubb3, Dis3l, Mrpl2, Klc4, Exoc2, Gm3667,
Slc25a25, Ankub1, Mtcl3, Wbp1l, Fzd1, Anapc15, Evi5l, Impdh2, Kif20a, Brd8, Yeats2, Rfc3, Cenpw, Csde1, Top2a, Actb, Tmem131l, Chlsn, Tcte3, Stk40, Elmo2, Mapk6, Tmem53, Armh1, Gm13290,
Gm13289, Amotl2, Timm13, Cuedc1, Sesn3, Zfp146, Slc35b4, Maged1, Hnrnpa2b1, Ago1, Csnk1g2, Slc39a3, Ahctf1, Zfp97, Maml1, Rbl1, Mapt, Eif4ebp2, Kansl1l, Oacyl, Tnpo1, Cdk5rap2, Gls, Ddx5, Tmbim4
